# regulation of mRNA export from nucleus

Organism: Macaca mulatta
Source: Gene Ontology annotations
Aspect: biological process
Evidence codes: IEA electronic annotation

Any process that modulates the frequency, rate or extent of the directed movement of mRNA from the nucleus to the cytoplasm.

Genes annotated directly: involved in, IEA (6):
AKAP8L, HHEX, IWS1, NSUN2, SETD2, WNK1

Identifier: GO:0010793
Parent terms: is a regulation of RNA export from nucleus; is a regulation of ribonucleoprotein complex localization
Regulates: regulates mRNA export from nucleus
